Organism: Homo sapiens
Source: DisGeNET, all sources
Class: Disease or Syndrome

Score below 0.1, mostly text-mined (28):
- CETP (cholesteryl ester transfer protein)
- GCG (glucagon)
- LIPC (lipase C, hepatic type)
- EHMT1 (euchromatic histone lysine methyltransferase 1)
- PCSK9 (proprotein convertase subtilisin/kexin type 9)
- ZGLP1 (zinc finger GATA like protein 1)
- APOC3 (apolipoprotein C3)
- CAV1 (caveolin 1)
- CD36 (CD36 molecule (CD36 blood group))
- SCARB1 (scavenger receptor class B member 1)
- GCKR (glucokinase regulator)
- GLP1R (glucagon like peptide 1 receptor)
- LCAT (lecithin-cholesterol acyltransferase)
- LDLR (low density lipoprotein receptor)
- LPL (lipoprotein lipase)
- MTTP (microsomal triglyceride transfer protein)
- PON1 (paraoxonase 1)
- PPARA (peroxisome proliferator activated receptor alpha)
- RENBP (renin binding protein)
- SORT1 (sortilin 1)
- SLC5A2 (solute carrier family 5 member 2)
- SOD2 (superoxide dismutase 2)
- VDR (vitamin D receptor)
- ADIPOQ (adiponectin, C1Q and collagen domain containing)
- TXNIP (thioredoxin interacting protein)
- APPL1 (adaptor protein, phosphotyrosine interacting with PH domain and leucine zipper 1)
- POLDIP2 (DNA polymerase delta interacting protein 2)
- RETN (resistin)

Disease: Diabetic dyslipidaemia
UMLS: C3160761
